Organism: Candidozyma auris
Source: Gene Ontology annotations
Aspect: biological process
Evidence codes: IEA electronic annotation

Genes annotated directly (1):
- CJI97_002199: acts upstream of or within, IEA

Further genes annotated to more specific terms (29):
- B9J08_000076
- B9J08_000354
- B9J08_000492
- B9J08_000561
- B9J08_000945
- B9J08_000984
- B9J08_001137
- B9J08_001311
- B9J08_001340
- B9J08_001432
- B9J08_001463
- B9J08_001636
- B9J08_001868
- B9J08_002203
- B9J08_002223
- B9J08_002308
- B9J08_002432
- B9J08_002608
- B9J08_002611
- B9J08_002829
- B9J08_003220
- B9J08_004138
- B9J08_004241
- B9J08_004339
- B9J08_004935
- B9J08_005213
- CNA1
- FKS1
- RHO1 (Rho family GTPase RHO1)

GO term: cytokinesis
The division of the cytoplasm and the plasma membrane of a cell and its partitioning into two daughter cells.
Identifier: GO:0000910
Synonyms: cell cycle cytokinesis; cytokinesis involved in cell cycle
Parent terms: is a cell cycle process; part of cell division
Child terms with annotated genes: cytokinetic process (19); cytoskeleton-dependent cytokinesis (24)
